Relations of Homo sapiens MAFB in MSigDB transcription factor motif sets, through Pathway Commons

MAFB has its expression controlled by ESR1; GTF2A1; GTF2A2; GTF3A; HNF1A; LEF1; NKX2-1; NR1H3; PPARA [PMID 19710929]; SMAD4; SP1; TFAP2A; TFAP2C; ZEB1.